miR-130-3p/301-3p/454-3p
Homo sapiens, TargetScan Human 7.2

Method: predicted from conserved seed matches in 3' UTRs; 8mer sites are usually the strongest, then 7mer-m8 and 7mer-A1

Predicted targets whose best site is 7mer-a1 (116):
- ADCYAP1 (adenylate cyclase activating polypeptide 1)
- AFF3 (ALF transcription elongation factor 3)
- AGPAT3 (1-acylglycerol-3-phosphate O-acyltransferase 3)
- AKAP11 (A-kinase anchoring protein 11)
- AKIRIN2 (akirin 2)
- ARFGEF1 (ARF guanine nucleotide exchange factor 1)
- ARL4A (ARF like GTPase 4A)
- ATXN2 (ataxin 2)
- BAZ1A (bromodomain adjacent to zinc finger domain 1A)
- BBX (BBX high mobility group box domain containing)
- BCAT1 (branched chain amino acid transaminase 1)
- BHLHE40 (basic helix-loop-helix family member e40)
- CALB1 (calbindin 1)
- CC2D1B (coiled-coil and C2 domain containing 1B)
- CCDC9 (coiled-coil domain containing 9)
- CCND3 (cyclin D3)
- CNOT2 (CCR4-NOT transcription complex subunit 2)
- CNOT6L (CCR4-NOT transcription complex subunit 6 like)
- CPEB2 (cytoplasmic polyadenylation element binding protein 2)
- DIP2C (DIP2 acetate--CoA ligase C (putative))
- DLC1 (DLC1 Rho GTPase activating protein)
- ENAH (ENAH actin regulator)
- EPHA7 (EPH receptor A7)
- FAM13A (family with sequence similarity 13 member A)
- FAM13B (family with sequence similarity 13 member B)
- FAM216A (family with sequence similarity 216 member A)
- FAM222A (family with sequence similarity 222 member A)
- FAXC (failed axon connections homolog, metaxin like GST domain containing)
- FERMT2 (FERM domain containing kindlin 2)
- FMNL3 (formin like 3)
- FNDC4 (fibronectin type III domain containing 4)
- GABRB2 (gamma-aminobutyric acid type A receptor subunit beta2)
- GBX2 (gastrulation brain homeobox 2)
- GMEB1 (glucocorticoid modulatory element binding protein 1)
- GPBP1 (GC-rich promoter binding protein 1)
- GPR174 (G protein-coupled receptor 174)
- GRIK2 (glutamate ionotropic receptor kainate type subunit 2)
- HECTD1 (HECT domain E3 ubiquitin protein ligase 1)
- HOOK3 (hook microtubule tethering protein 3)
- IKZF5 (IKAROS family zinc finger 5)
- IQGAP2 (IQ motif containing GTPase activating protein 2)
- ITPKB (inositol-trisphosphate 3-kinase B)
- KATNBL1 (katanin regulatory subunit B1 like 1)
- KDM7A (lysine demethylase 7A)
- KIAA0319L (KIAA0319 like)
- KLHL21 (kelch like family member 21)
- LARP4B (La ribonucleoprotein 4B)
- LIN28A (lin-28 RNA binding posttranscriptional regulator A)
- LRP1B (LDL receptor related protein 1B)
- MAP4K4 (mitogen-activated protein kinase kinase kinase kinase 4)
- MAPK6 (mitogen-activated protein kinase 6)
- MARK3 (microtubule affinity regulating kinase 3)
- MYB (MYB proto-oncogene, transcription factor)
- MYO10 (myosin X)
- NCOA3 (nuclear receptor coactivator 3)
- NDRG2 (NDRG family member 2)
- NEXMIF (neurite extension and migration factor)
- NFIA (nuclear factor I A)
- NIPA2 (NIPA magnesium transporter 2)
- OTX2 (orthodenticle homeobox 2)
- PAX6 (paired box 6)
- PCGF5 (polycomb group ring finger 5)
- PCNX1 (pecanex 1)
- PDE4D (phosphodiesterase 4D)
- PDE7B (phosphodiesterase 7B)
- PLLP (plasmolipin)
- PNRC1 (proline rich nuclear receptor coactivator 1)
- PPFIA2 (PPFI scaffold protein A2)
- PRKAB1 (protein kinase AMP-activated non-catalytic subunit beta 1)
- PTBP2 (polypyrimidine tract binding protein 2)
- PTGR3 (prostaglandin reductase 3)
- QSER1 (glutamine and serine rich 1)
- RAB10 (RAB10, member RAS oncogene family)
- RAB12 (RAB12, member RAS oncogene family)
- RAB1A (RAB1A, member RAS oncogene family)
- RARB (retinoic acid receptor beta)
- RASSF3 (Ras association domain family member 3)
- RDX (radixin)
- RND2 (Rho family GTPase 2)
- RNF11 (ring finger protein 11)
- RNF180 (ring finger protein 180)
- ROCK2 (Rho associated coiled-coil containing protein kinase 2)
- RUNDC1 (RUN domain containing 1)
- SATB1 (SATB homeobox 1)
- SETD7 (SET domain containing 7, histone lysine methyltransferase)
- SIK2 (salt inducible kinase 2)
- SLC25A26 (solute carrier family 25 member 26)
- SLC71A1 (solute carrier family 71 member 1)
- SND1 (staphylococcal nuclease and tudor domain containing 1)
- SPRED1 (sprouty related EVH1 domain containing 1)
- SRSF2 (serine and arginine rich splicing factor 2)
- ST3GAL3 (ST3 beta-galactoside alpha-2,3-sialyltransferase 3)
- STT3B (STT3 oligosaccharyltransferase complex catalytic subunit B)
- STX7 (syntaxin 7)
- TACC2 (transforming acidic coiled-coil containing protein 2)
- TBPL1 (TATA-box binding protein like 1)
- TGFBR1 (transforming growth factor beta receptor 1)
- TMOD1 (tropomodulin 1)
- TOB2 (transducer of ERBB2, 2)
- TSPAN3 (tetraspanin 3)
- UBB (ubiquitin B)
- UHMK1 (U2AF homology motif kinase 1)
- USP44 (ubiquitin specific peptidase 44)
- USP46 (ubiquitin specific peptidase 46)
- USP8 (ubiquitin specific peptidase 8)
- VAPA (VAMP associated protein A)
- VPS13B (vacuolar protein sorting 13 homolog B)
- XKRX (XK related X-linked)
- XPO4 (exportin 4)
- ZBTB16 (zinc finger and BTB domain containing 16)
- ZC3H12C (zinc finger CCCH-type containing 12C)
- ZCCHC24 (zinc finger CCHC-type containing 24)
- ZDHHC2 (zDHHC palmitoyltransferase 2)
- ZEB1 (zinc finger E-box binding homeobox 1)
- ZFAND5 (zinc finger AN1-type containing 5)
- ZNRF3 (zinc and ring finger 3)

Predicted targets whose best site is 7mer-m8 (642):
AAK1, ABCA1, ABCB7, ABHD3, ACER2, ACSL4, ACVR1C, ADAMTS18, ADAMTS19, ADARB2, ADCY2, ADGRB3, AFAP1L1, AFF1, AGFG1, AGO1, AGO3, AJAP1, AKAP1, ALG14, ALX4, AMPD3, ANKFY1, ANKIB1, ANKRD12,
ANKRD13C, ANKRD28, AP005482.1, APCDD1, ARAP2, ARFIP1, ARHGAP1, ARHGAP12, ARHGAP24, ARHGAP35, ARHGEF12, ARID4B, ARK2C, ARL6IP1, ARRDC3, ARX, ASXL2, ATG14, ATG16L1, ATG2B, ATG4D, ATP11A, ATP13A3, ATP2B2, ATRN,
ATXN7L1, B4GALT5, BACH2, BAG5, BARHL2, BAZ2A, BCL2L11, BHLHE41, BIRC6, BLCAP, BMP3, BMPR2, BRWD1, BRWD3, BTAF1, BTBD3, BTBD7, BTF3L4, CADM2, CAMSAP2, CANX, CAPRIN2, CASD1, CAST, CAV2,
CBLB, CBX6, CCDC144A, CCDC6, CCDC85A, CCDC88A, CCNA2, CCSER2, CCT6A, CDADC1, CDH20, CDKN1A, CDS1, CEBPE, CENPO, CEP55, CFL2, CHD5, CHD9, CHIC1, CHMP4B, CHRM2, CLCN6, CLOCK, CLTC,
CMPK1, CMPK2, CNIH1, CNOT6, CNOT7, CNR1, COG5, COL19A1, COX7A2L, COX8C, CPEB1, CPEB3, CPEB4, CREB1, CRISPLD1, CSF1, CSNK1G1, CSNK2A1, CTIF, CUL3, CYB5R4, CYLD, DCBLD2, DCP2, DCUN1D4,
DDI2, DEDD, DENND4C, DEPDC1, DICER1, DIP2A, DLG2, DLG5, DMRT3, DNAJC16, DNAL1, DNM2, DPYSL2, DYNC1LI2, DYRK2, E2F2, E2F7, EDN1, EFNA5, EFNB2, EFR3A, EGLN3, EGR3, EIF4E3, ELK3,
ELL, EMX2, ENPP4, ENSG00000258465, EOGT, EPB41L1, EPC1, EPC2, EPHB4, EPS15, ERBB3, ERBB4, ERBIN, ERC1, EREG, ESR1, ESS2, ETNK1, ETV3, F3, FAM20B, FAM234A, FAM43A, FAM53B, FASTK,
FBXO10, FBXO48, FBXW11, FGF10, FIBIN, FIGN, FMR1, FOXF2, FOXP1, FRMD6, FSD1L, FSTL5, FUBP1, FXR1, FYCO1, FYN, FZD3, FZD6, GADD45A, GADD45B, GAP43, GAPVD1, GATAD2B, GDA, GGA1,
GGA2, GLRA3, GMFB, GMNC, GNPTG, GOLT1B, GPATCH8, GPC6, GPCPD1, GPR158, GPT2, GRB10, GRID2, GRIN2A, GTF2H1, HABP4, HADHA, HBP1, HECA, HECW2, HEG1, HIPK3, HLF, HOMER1, HOXA3,
HOXA5, HOXB2, HOXB3, HOXC8, HOXD1, HSPA8, IER3IP1, IGF2BP1, IGFBP5, IL15, IL1RAP, IL6ST, ING1, INHBB, INO80, INSIG1, IPCEF1, ITGA11, ITGA4, ITGA9, ITPK1, ITPR1, ITPRIPL2, JCAD, KAT7,
KCNB1, KCNJ10, KCNJ6, KCNK10, KCTD20, KDM2A, KIAA1210, KIAA1217, KIF13A, KIF5C, KIT, KLF13, KLF6, KLHDC8A, KLHL20, KMT2A, KMT5B, LAMC1, LBR, LCLAT1, LDAF1, LDLR, LIMD2, LMTK2, LNPEP,
LOC101927727, LRCH1, LRCH2, LRIG1, LRP2, LRP4, LRP6, LRRTM2, LVRN, LYSMD2, LYSMD3, LZIC, MACIR, MAFB, MAFG, MAML1, MAML3, MAP1B, MAP3K12, MAP3K9, MAP4, MAP7, MAPK1, MAPRE3, MARCHF2,
MAST2, MBNL1, MBNL3, MCC, MDFIC, MDGA2, MED12L, MEMO1, MEOX2, MEX3D, MFSD6, MIB1, MIER3, MIGA2, MLEC, MLLT10, MPPED2, MSMO1, MTCL1, MTF1, MTMR12, MTMR6, MTMR9, MXD1, MYT1,
MYT1L, N4BP1, NAA30, NAA50, NABP1, NALF1, NAV2, NBEAL1, NCKAP1, NCKAP5, NCKIPSD, NCOA1, NDEL1, NEDD4L, NEK9, NEURL1B, NEUROD1, NEUROG1, NFATC2, NFIB, NFIC, NHLH2, NHS, NHSL2, NIPA1,
NME7, NOCT, NOL4, NOVA2, NPEPL1, NPTN, NPTX1, NR2C2AP, NRARP, NRDC, NRP1, NSD3, NUFIP2, NUS1, OSBPL6, OSTF1, OTUD4, PAFAH1B1, PAK6, PALS2, PCYT1B, PCYT2, PDE3B, PDE5A, PDGFRA,
PFKFB3, PFN2, PGM2L1, PHACTR2, PHACTR4, PHAX, PHF20, PHF3, PI4KA, PIGA, PIKFYVE, PIP4P1, PITPNM2, PKDCC, PLAA, PLCB1, PLCL2, PLXDC2, POU3F2, PPP1R15B, PPP1R9A, PPP6R1, PPP6R2, PPP6R3, PRICKLE2,
PRKAA1, PRKACB, PRKD3, PRKG1, PRNP, PROX1, PRR14L, PRR15, PRR5L, PRRG4, PSD, PTEN, PTGES3, PTGFRN, PTP4A1, PTPN14, PTPN4, PTPRD, PTPRJ, PTPRM, PWWP3B, PXDN, PXK, PXMP4, PXYLP1,
QKI, R3HDM1, RAB14, RAB34, RAB5B, RAB9B, RACGAP1, RALBP1, RALGAPA2, RALGPS1, RAPGEF4, RASAL1, RASD1, RASGEF1A, RASGRF2, RB1CC1, RBBP8, RBFOX2, RBM20, RBM25, RBM33, REEP1, RELCH, RLIM, RMND5A,
RNF145, RNF2, RNF213, RNF216, RNF38, RNPEPL1, ROBO1, ROBO2, RORB, RPA2, RPS6KA3, RPS6KA5, RTN1, RUNX1T1, RXRA, RYBP, S1PR1, SALL3, SAMD8, SAMTOR, SASH1, SATB2, SCARA3, SCML2, SCML4,
SCRT1, SCUBE3, SERBP1, SESTD1, SFMBT1, SGCB, SGTB, SH3PXD2A, SHC3, SIK1, SIRT7, SKIDA1, SKP1, SLC12A7, SLC13A2, SLC24A2, SLC24A3, SLC25A12, SLC25A44, SLC27A1, SLC2A1, SLC35D1, SLC35F3, SLC43A2, SLC4A5,
SLC8A1, SLF2, SMAD5, SMCR8, SMOC1, SMOC2, SMURF2, SNIP1, SNX27, SNX5, SOCS2, SOCS6, SOS2, SOX21, SOX4, SOX5, SP1, SPIRE1, SPRY4, SPTY2D1, SRSF7, ST8SIA3, STARD13, STAT3, STC1,
STOX2, STX12, STX6, SUGT1, SULF1, SUV39H1, SYNCRIP, SYNM, SYT10, SYT2, SYT6, SZRD1, TACC1, TAF1D, TAF4, TAF4B, TAFA1, TANC1, TAOK1, TBC1D12, TBC1D8, TBCEL, TCF4, TENT2, TENT5B,
TERF2, TES, TESK2, TET3, TEX2, TEX261, TFCP2L1, TFDP2, TGFA, TGFBR2, TGFBRAP1, TGOLN2, TIMP2, TMEM151B, TMEM167B, TMEM50B, TMEM63B, TMEM9B, TNF, TNFRSF1B, TNFSF10, TNPO1, TNRC6A, TNRC6B, TNRC6C,
TOM1L2, TP63, TRIM3, TRIM37, TRPS1, TSC22D1, TSPAN18, TSPOAP1, TSPYL2, TXNIP, UBAP2L, UBC, UBE2D1, UBE2D3, UBE2W, UBN2, UCP3, UGCG, UHRF2, USP28, USP32, USP33, USP47, USP48, USP6,
UTS2B, UXS1, VANGL1, VAV2, VCF1, VGLL2, VGLL3, VMP1, VPS37A, VPS37B, VSIG10, WASL, WDFY2, WDFY3, WDR20, WDR47, WDR7, WEE1, WNK3, WNT1, WNT10A, WRNIP1, YIPF5, YTHDF2, YY1,
ZBTB18, ZBTB37, ZDHHC14, ZDHHC23, ZDHHC7, ZEB2, ZFC3H1, ZFP91, ZFPM2, ZFYVE26, ZFYVE9, ZNF217, ZNF652, ZNF704, ZNF711, ZNF784, ZPLD1

Predicted targets whose best site is 8mer (270):
ABRAXAS2, ACBD3, ACBD5, ACSL1, ACVR1, ACVR2A, ADAM12, AGO4, ANKRD52, APPL1, AR, ARHGEF26, ARHGEF4, ARID5B, ATXN1, B4GALNT3, BAHD1, BPTF, BTG1, C4orf36, CALM2, CBFB, CCDC126, CCDC71L, CCNY,
CD2AP, CD69, CDC73, CDK19, CEP170, CHMP3, CHST1, CHST11, CLCN3, CLCN5, CLIP1, CNTNAP5, COL9A3, CRACD, CREB5, CSMD1, CYP2U1, DAAM1, DCUN1D3, DDX6, DENND1A, DGKE, DGKH, DIAPH3, DLL1,
DOCK3, DSEL, DYNLL2, EBF3, EDA, ENDOD1, ENPP5, ENPP6, ERP44, ESCO2, EXOC5, FAM107B, FAM78A, FANCA, FAT3, FBXO28, FBXO9, FICD, FOSL1, FOSL2, FRZB, FUT9, G3BP2, GAN, GAREM1,
GJA1, HCFC2, HHIP, HIVEP2, HOXB1, HPRT1, HRK, HS3ST5, IGF1, IGSF3, IKZF4, IMPDH1, INHBA, INSYN2B, INTS8, IRF1, ITGB8, JADE1, JARID2, KALRN, KBTBD8, KCNA4, KCNJ15, KCNN3, KLF11,
KLF3, KLF7, KLHL15, KLHL3, KMT2C, LCOR, LDLRAD4, LGALSL, LMBRD2, LMLN, LONRF1, LONRF3, LRP12, LRP8, MAF, MAT2B, MB21D2, MBD2, MCTP1, MDM4, MECP2, MET, MID1IP1, MIER1, MIGA1,
MLLT6, MMGT1, MOB3B, MTMR10, MYBL1, NACC2, NALF2, NAP1L3, NECTIN3, NHSL1, NKAPD1, NPAT, NPNT, NR3C2, NRBF2, NUDT10, NUP133, OTUD3, PAN3, PDIK1L, PELI1, PEX5L, PHAF1, PHF12, PHF14,
PIK3C2A, PIK3CB, PIP4P2, PLEKHF2, PMEPA1, POU4F1, POU6F1, PPARG, PPARGC1A, PPP2R5E, PRUNE2, PSAP, PTPRG, PURG, RAB30, RAB5A, RAI2, RALGPS2, RAP2C, RASSF2, RBM17, RFX7, RNF103-CHMP3, RPRD1A, RRAGD,
RTCA, RUNX3, S1PR2, SAR1B, SBF2, SBNO1, SEC31B, SECISBP2L, SEL1L3, SERINC3, SERPINH1, SH3D19, SHANK2, SIX4, SLAIN1, SLC12A5, SLC25A32, SLC25A46, SLC2A4RG, SLC39A10, SLC44A1, SLC6A6, SLC9A2, SLMAP, SMARCD2,
SNAP25, SNPH, SNX2, SOCS5, SOWAHB, SPART, SPATA2, SPEN, SPHK2, SPOCK1, SPOPL, SRSF10, ST18, ST8SIA5, STIM2, STIMATE, STK33, STON2, SUB1, SYBU, TANC2, TARDBP, TBL1XR1, TCIRG1, TENM1,
TGFB2, THOP1, THRA, THSD7A, TLCD3A, TMEM170B, TMEM236, TMEM250, TMOD3, TOGARAM1, TRERF1, TRIM2, TRPC3, TSC1, TSHZ1, TTYH3, UBE2D2, UBE3B, UBXN2B, UGT8, ULK2, UNC13A, USP13, VCPIP1, VGLL4,
VPS13D, WNK1, WNT2B, WRN, ZBTB20, ZBTB35, ZBTB4, ZBTB7A, ZBTB7B, ZCCHC14, ZFP3, ZIC5, ZMAT3, ZNF275, ZNF3, ZNF451, ZNF609, ZNF800, ZNF804B, ZNF827
